# RGS19

Organism: Homo sapiens
Source: miEAA, miRTarBase mature

microRNAs (19):
hsa-miR-125b-5p, hsa-miR-1343-5p, hsa-miR-2467-5p, hsa-miR-3150a-3p, hsa-miR-3175, hsa-miR-4667-5p, hsa-miR-4695-5p, hsa-miR-4700-5p, hsa-miR-5008-5p, hsa-miR-6763-5p, hsa-miR-6825-5p, hsa-miR-6847-3p, hsa-miR-7106-5p, hsa-miR-7107-5p, hsa-miR-765, hsa-miR-8089, hsa-miR-874-5p, hsa-miR-939-5p, hsa-miR-98-5p
